Hemorrhagic proctocolitis
Homo sapiens, Enrichr library Rare Diseases AutoRIF ARCHS4 Predictions

Set type: genes associated with a disease
Resource: https://amp.pharm.mssm.edu/geneshot/

Genes (200):
SIGLEC9, EMILIN2, LYN, FCGRT, C1QA, CTSH, IFIH1, ADORA2A, MYO9B, STX11, HCK, LILRB3, PRKCD, CTSS, TLR2, AP5B1, ITGAX, TRAF1, CD40, ABCD1, PPP1R18, CCR5, SLAMF7, FOSL2, GPR132,
LGMN, KCNQ1, PLEKHO1, ICAM1, BCL3, IL1B, MSC, NCKAP1L, TYROBP, NCF2, FTL, ELF4, PIM3, GNAI2, TICAM1, HCLS1, HLA-A, VASP, MX2, GRAMD1A, NFKBIE, RASSF5, NFKB2, DRAM1, CMKLR1,
MPEG1, RELB, SECTM1, MAPKAPK2, TRIM25, RAPGEF1, SOD2, GRN, CH507-9B2.1, CTSD, LAP3, GRINA, FERMT3, METRNL, SQOR, PLEKHO2, LAPTM5, TNFRSF1B, PARP12, CD274, SPHK1, LACTB, RAB20, NOD2, ARRB2,
VAV1, CYTH4, RNF19B, CD14, ZC3H12A, ACP5, PLEKHM2, MAP2K3, OASL, CXCL16, CASP5, VSIG4, MMP9, CD68, CXCL3, CYBA, SIRPA, EFHD2, AQP9, OSCAR, CHST11, TAP1, ZNFX1, LGALS9, PARP10,
GMIP, MGAT1, SOCS1, PIK3AP1, EHD1, SLC43A2, STAT6, CSF1R, IRF5, RAB35, LILRB5, PSAP, TNF, TMEM127, ADA2, SOCS3, LAMP1, TYMP, NFKB1, PILRA, SIGLEC1, ELL, STAB1, CTSZ, MMP19,
IRF1, IL1RN, NINJ1, RPS6KA1, EHBP1L1, CREG1, SRC, CD4, IER3, LILRB1, CCR1, PLAUR, IFNGR2, FMNL1, IRAK2, LCP2, THEMIS2, ADGRE2, TCIRG1, PIK3R5, TNFRSF14, SBNO2, CTSB, GAA, OGFR,
CHMP4B, SUSD6, IL27, GAK, AMPD3, SLC15A3, GPR84, FLVCR2, RAB7B, CYTH1, APOBR, TOM1, STK40, MAN2B1, ACSL1, CYBB, IL10RA, SLC2A6, SH3BP1, ARAP1, MOB3C, CAPG, TNFAIP2, C3AR1, IFI30,
TBXAS1, NPL, SPI1, STXBP2, AOAH, C5AR1, GBP2, TNIP1, PFKFB3, TLR8, LILRB4, CD163, LILRB2, FCER1G, HELZ2, CCRL2, PTPN1, UNC93B1, C1QC, DHX58, MYO1G, STAT5A, CEBPB, LITAF, RHOG
